# pectoral fin skeleton

Organism: Danio rerio
Source: ZFIN single-gene phenotypes, by affected structure or process
Aspect: zebrafish anatomy

Skeleton that consists of the supporting endochondral proximal and distal radials and the dermal fins rays or lepidotrichia. The pectoral fin skeleton is located in the thoracic region of the body and articulates with the scapula and coracoid.

Genes whose perturbation gives this phenotype (4):
- cpsf1 (cleavage and polyadenylation specific factor 1): (decreased size) cpsf1<zdfI8a12/zdfI8a12> (AB) ZDB-PUB-110221-22
- prdm1a (PR domain containing 1a, with ZNF domain): (decreased size) prdm1a<tp39> ZDB-PUB-060906-22; (aplastic) WT + MO2-prdm1a ZDB-PUB-060906-22
- shha (sonic hedgehog signaling molecule a): (cell decreased amount) shha<tq252/tq252> ZDB-PUB-991103-2
- vav2 (vav guanine nucleotide exchange factor 2): (has fewer parts of type lepidotrichium) vav2<ty127/+> ZDB-PUB-970210-21

Further genes annotated to more specific terms (55):
- fgf8a (fibroblast growth factor 8a)
- lef1 (lymphoid enhancer binding factor 1)
- gnptab (N-acetylglucosamine-1-phosphate transferase subunits alpha and beta)
- chsy1 (chondroitin sulfate synthase 1)
- stat3 (signal transducer and activator of transcription 3 (acute-phase response factor))
- fgf24 (fibroblast growth factor 24)
- edn1 (endothelin 1)
- tbx5a (T-box transcription factor 5a)
- sumf1 (sulfatase modifying factor 1)
- aldh1a2 (aldehyde dehydrogenase 1 family, member A2)
- b3galt6 (beta-1,3-galactosyltransferase 6)
- sparc (secreted protein, acidic, cysteine-rich (osteonectin))
- gdf5 (growth differentiation factor 5)
- kremen1 (kringle containing transmembrane protein 1)
- jag2b (jagged canonical Notch ligand 2b)
- b3gat3 (beta-1,3-glucuronyltransferase 3 (glucuronosyltransferase I))
- meox1 (mesenchyme homeobox 1)
- uba2 (ubiquitin-like modifier activating enzyme 2)
- tgfb3 (transforming growth factor, beta 3)
- hoxa13a (homeobox A13a)
- mir27a (microRNA 27a)
- edar (ectodysplasin A receptor)
- ep300a (EP300 lysine acetyltransferase a)
- nomo (nodal modulator)
- mib1 (MIB E3 ubiquitin protein ligase 1)
- hes4 (hes family bHLH transcription factor 4)
- pdlim7 (PDZ and LIM domain 7)
- hoxa13b (homeobox A13b)
- hdac1 (histone deacetylase 1)
- osr2 (odd-skipped related transciption factor 2)
- panx3 (pannexin 3)
- slc35b2 (solute carrier family 35 member B2)
- slc10a7 (solute carrier family 10 member 7)
- waslb (WASP like actin nucleation promoting factor b)
- smo (smoothened, frizzled class receptor)
- cyp26b1 (cytochrome P450 family 26 subfamily B member 1)
- bbs7 (Bardet-Biedl syndrome 7)
- kat2b (lysine acetyltransferase 2B)
- sox9a (SRY-box transcription factor 9a)
- rnf2 (ring finger protein 2)
- rspo2 (R-spondin 2)
- unc45b (unc-45 myosin chaperone B)
- med12 (mediator complex subunit 12)
- fgf20a (fibroblast growth factor 20a)
- ext2 (exostosin glycosyltransferase 2)
- gpatch3 (G-patch domain containing 3)
- cfdp1 (chromatin remodeling protein CFDP1)
- polr1a (RNA polymerase I subunit A)
- ostn (osteocrin)
- sox9b (SRY-box transcription factor 9b)
- fosab (Fos proto-oncogene, AP-1 transcription factor subunit b)
- evx1 (even-skipped homeobox 1)
- enpp1 (ectonucleotide pyrophosphatase/phosphodiesterase 1)
- sp7 (Sp7 transcription factor)
- kat2a (lysine acetyltransferase 2A)

Identifier: ZFA:0000943
Parent terms: is a paired fin skeleton; part of pectoral fin
Child terms with annotated genes: pectoral fin cartilage (25); pectoral girdle (37); pectoral fin lepidotrichium (7); pectoral fin radial (5); pectoral fin actinotrichium (1)
